# mRNA poly-A tail length decreased

Organism: Caenorhabditis elegans
Source: WormBase phenotype annotations

Animals exhibit one or more mRNAs with decreased length of the 3' polyadenine tail, compared to control.

Genes whose perturbation gives this phenotype (2):
- gld-2 (Poly(A) RNA polymerase gld-2;polynucleotide adenylyltransferase): (RNAi) WBPaper00046960
- gld-3 (Defective in germ line development protein 3): (RNAi) WBPaper00046960

Identifier: WBPhenotype:0002376
Parent terms: is a RNA metabolism variant
